Organism: Homo sapiens
Source: Harmonizome dataset GO Biological Process Annotations 2023
Set type: biological process
Association: gene-biological process associations from curated gene annotations
Measurement: association by literature curation

Genes (28):
- CWH43 (cell wall biogenesis 43 C-terminal homolog)
- DPM1 (dolichyl-phosphate mannosyltransferase subunit 1, catalytic)
- DPM2 (dolichyl-phosphate mannosyltransferase subunit 2, regulatory)
- DPM3 (dolichyl-phosphate mannosyltransferase subunit 3, regulatory)
- GPLD1 (glycosylphosphatidylinositol specific phospholipase D1)
- MPPE1 (metallophosphoesterase 1)
- PGAP1 (post-GPI attachment to proteins inositol deacylase 1)
- PGAP2 (post-GPI attachment to proteins 2)
- PGAP3 (post-GPI attachment to proteins phospholipase 3)
- PGAP4 (post-GPI attachment to proteins GalNAc transferase 4)
- PGF (placental growth factor)
- PIGA (phosphatidylinositol glycan anchor biosynthesis class A)
- PIGB (phosphatidylinositol glycan anchor biosynthesis class B)
- PIGC (phosphatidylinositol glycan anchor biosynthesis class C)
- PIGG (phosphatidylinositol glycan anchor biosynthesis class G (EMM blood group))
- PIGH (phosphatidylinositol glycan anchor biosynthesis class H)
- PIGL (phosphatidylinositol glycan anchor biosynthesis class L)
- PIGM (phosphatidylinositol glycan anchor biosynthesis class M)
- PIGN (phosphatidylinositol glycan anchor biosynthesis class N)
- PIGO (phosphatidylinositol glycan anchor biosynthesis class O)
- PIGP (phosphatidylinositol glycan anchor biosynthesis class P)
- PIGQ (phosphatidylinositol glycan anchor biosynthesis class Q)
- PIGV (phosphatidylinositol glycan anchor biosynthesis class V)
- PIGW (phosphatidylinositol glycan anchor biosynthesis class W)
- PIGY (phosphatidylinositol glycan anchor biosynthesis class Y)
- PIGZ (phosphatidylinositol glycan anchor biosynthesis class Z (Gwada blood group))
- SLC30A5 (solute carrier family 30 member 5)
- TP53INP2 (tumor protein p53 inducible nuclear protein 2)

Set: GPI anchor metabolic process
The chemical reactions and pathways involving glycosylphosphatidylinositol anchors, molecular mechanisms for attaching membrane proteins to the lipid bilayer of cell membranes. Structurally they consist of a molecule of phosphatidylinositol to which is linked, via the C-6 hydroxyl of the inositol, a carbohydrate chain. This chain is in turn linked to the protein through an ethanolamine phosphate group, the amino group of which is in amide linkage with the C-terminal carboxyl of the protein chain, the phosphate group being esterified to the C-6 hydroxyl of the terminal mannose of the core carbohydrate chain. (Gene Ontology, GO_0006505)
Link: http://amigo.geneontology.org/amigo/term/GO_0006505
